MYBBP1A
Homo sapiens, miEAA, NPInter precursor

microRNAs (2):
- hsa-mir-148a
- hsa-mir-148b
